# orofacial cleft 10

Organism: Saccharomyces cerevisiae S288C
Source: Alliance of Genome Resources disease annotations
Evidence codes: IEA electronic annotation

An orofacial cleft that has material basis in mutation in the SUMO1 gene on chromosome 2q33.

Associated genes (1):
- SMT3 (SUMO family protein SMT3): implicated via orthology, IEA based on SUMO1 (Hsa)

Identifier: DOID:0080403
Synonyms: nonsyndromic cleft lip with or without cleft palate 10; OFC10
Parent terms: is a orofacial cleft
